# Moderate persistent asthma

Organism: Homo sapiens
Source: DisGeNET, all sources
Class: Disease or Syndrome

Score below 0.1, mostly text-mined (7):
ALOX5, IL1B, IL4R, IL6, MMP9, SLC6A4, STIN2-VNTR

UMLS: C1960047
